Organism: Mus musculus
Source: Mouse Genome Informatics, Mammalian Phenotype annotations of single-gene genotypes

Genes whose perturbation gives this phenotype (1):
- Pde8b (phosphodiesterase 8B): Pde8b<tm1Dgen>/Pde8b<tm1Dgen> PMID:21187369

Phenotype: increased urine corticosterone level
an increased amount of corticosterone in the urine compared to the normal state
Identifier: MP:0011549
Parent terms: is a abnormal urine corticosterone level; is a increased urine hormone level; is a increased lipid level
